SIN3A
Homo sapiens, Harmonizome dataset ChEA Transcription Factor Targets

SIN3 transcription regulator family member A. The protein encoded by this gene is a transcriptional regulatory protein. It contains paired amphipathic helix (PAH) domains, which are important for protein-protein interactions and may mediate repression by the Mad-Max complex. [provided by RefSeq, Jul 2008] (NCBI Entrez Gene Database, 25942)

Link: http://www.ncbi.nlm.nih.gov/gene/25942
Set type: transcription factor
Association: target gene-transcription factor associations from low-throughput or high-throughput transcription factor functional studies
Measurement: association by data aggregation

Genes (1106):
AACS, ABCB10, ABCC10, ABCC4, ABHD6, ABHD8, ACACA, ACADVL, ACAP3, ACER2, ACOX1, ACP7, ACSS1, ADAT2, ADCK2, ADGRE5, ADGRF3, ADGRL1, ADM, AFG2A, AFMID, AGO4, AGPAT5, AGRP, AHI1,
AHNAK, AHRR, AK8, AKIP1, AKT1S1, AKTIP, ALDOA, ALG3, ALMS1, AMDHD2, AMMECR1L, ANAPC10, ANAPC2, ANGPTL4, ANKFY1, ANKHD1, ANKLE1, ANKRD35, ANKZF1, ANO8, AOPEP, AP2M1, AP3M2, AP4E1, AP4S1,
AP5Z1, APLF, APLP1, ARC, ARF5, ARHGAP42, ARHGEF1, ARHGEF10L, ARHGEF37, ARHGEF7, ARID1A, ARID5B, ARL2, ARMC3, ARMC6, ARMC7, ARMH4, ARPC1B, ARPC2, ARRDC1, ASB1, ASIC3, ASNSD1, ASTE1, ATAD2,
ATL1, ATP2B2, ATP4A, ATP5MG, ATP5PO, ATP6V1B2, ATP6V1H, ATRAID, B3GNT2, B3GNT7, B3GNT9, B9D1, BABAM2, BAD, BAX, BAZ1B, BBC3, BBOF1, BBS2, BCDIN3D, BCL2L12, BCL2L13, BEGAIN, BEST2, BHLHA9,
BHLHE23, BICDL1, BLTP3B, BSPRY, BST2, BTBD19, C11orf24, C12orf43, C16orf46, C16orf54, C16orf89, C1orf159, C2CD2L, C5orf15, C6orf120, C8orf58, C8orf82, CABP1, CACNA1A, CACNG3, CADPS, CALU, CAMTA1, CAPZB, CASP9,
CAST, CASTOR1, CATSPERG, CBARP, CBFB, CBX3, CBX8, CCDC17, CCDC18, CCDC180, CCDC34, CCDC63, CCDC91, CCIN, CCL17, CCM2, CCNE1, CCNG2, CCNO, CCPG1, CCT4, CDC42SE1, CDCA5, CDH1, CDK11B,
CDK12, CELF4, CELSR3, CEP70, CEP89, CFAP184, CFAP263, CFI, CGGBP1, CGRRF1, CHAF1B, CHD9, CHGA, CHGB, CHMP4B, CHRAC1, CIAO2A, CIAO2B, CIP2A, CIRBP, CLIP1, CLNS1A, CLPP, CLUH, CMTM3,
CMTM4, CMTR1, CNDP2, CNOT10, CNST, COG2, COG4, COL8A1, COPB2, COPS3, COPS6, COQ5, COQ6, COQ9, CORO1C, COX14, COX7A1, COX8C, COXFA4L2, CPEB4, CREBRF, CRIP2, CRIPT, CRY1, CSNK1A1,
CSNK2A1, CSNK2A2, CSPP1, CSRP1, CSRP2, CTDP1, CTDSP1, CTNNBL1, CTSL, CTU2, CTXN2, CYB5B, CYLD, CYP2S1, DAND5, DBH, DCLRE1B, DDIT3, DDIT4, DDX27, DDX39A, DDX39B, DDX55, DEF6, DENND4B,
DEPDC1B, DERL2, DFFA, DHDDS, DHX40, DHX8, DISP2, DISP3, DLGAP3, DLGAP4, DNAAF4, DNAH8, DNAI7, DNAJA2, DNAJB9, DNAL1, DOCK3, DOCK4, DOLPP1, DOT1L, DPP9, DRAXIN, DRC5, DUS2, DUSP18,
DVL2, DYNC2I2, DYNC2LI1, DYNLRB2, E2F2, E2F8, EBNA1BP2, EEF1A2, EEF2, EEF2K, EGLN2, EHD1, EHMT1, EID2, EIF3B, EIF4A3, ELF3, ELL, ELMO2, ELOVL6, ELP2, EMC7, EML2, ENAH, ENDOV,
ENO4, EP400, EPG5, EPHB4, EPOP, ETFB, ETFBKMT, ETFRF1, ETNK1, EXD1, EXOC3L1, EXOSC7, FADD, FAM110A, FAM161A, FAM171A2, FAM234B, FAM43A, FARS2, FBL, FBRS, FBRSL1, FBXL16, FBXL18, FBXO2,
FBXW9, FCGR1A, FCHO1, FEM1A, FES, FHL3, FILIP1, FIP1L1, FKBP8, FKBPL, FLJ22184, FN1, FOLR2, FOSB, FOSL1, FOXH1, FOXRED2, FRA10AC1, FRRS1, FTL, FUZ, FZD5, G2E3, G3BP2, GAB1,
GABARAP, GABARAPL2, GAD2, GAK, GAL3ST1, GAL3ST3, GALE, GALK1, GAPDH, GARIN5A, GARNL3, GBF1, GCC2, GCHFR, GCLC, GCSH, GDF15, GDPD1, GDPGP1, GET1, GET4, GGA2, GINS2, GINS3, GIPC1,
GJB5, GLO1, GLRA1, GLRX, GLT8D1, GNPNAT1, GOLGA5, GOLGA7B, GOLGA8A, GOLGB1, GOT2, GPATCH11, GPATCH4, GPBP1L1, GPN2, GPR107, GPR137C, GPR158, GSTT2, GTF2E1, GTF2E2, GTF2H1, GTF2H3, GTF3C2, GTPBP3,
HABP4, HADHB, HAGH, HAPLN4, HASPIN, HCN2, HCRT, HDDC2, HEATR3, HEBP2, HELZ, HERC1, HES3, HESX1, HEXB, HGH1, HGS, HIGD1A, HLA-A, HLTF, HMCES, HMGCL, HMOX1, HNRNPF, HOMER3,
HOOK2, HOXC13, HPS6, HROB, HSBP1, HSD11B2, HSF1, HSPA8, HSPBAP1, HYDIN, IARS1, ICAM1, ICAM5, IDH2, IER2, IER3, IFT122, IFT52, IFT88, IGLON5, IGSF21, IGSF9, IL1A, IL5, IMP3,
IMP4, IMPACT, INA, INHBE, INSIG1, INSL3, INSM2, INTS4, INTS7, IPPK, IQSEC3, IRF2BPL, IRX5, ISOC2, ISYNA1, ITM2B, ITPR1, ITSN2, IZUMO4, JAK3, JAKMIP1, JOSD2, JPH4, JTB, JUNB,
JUND, KAT2B, KCNC3, KCNIP1, KCNN1, KCNS2, KCTD5, KCTD9, KIAA0232, KIAA0825, KICS2, KIDINS220, KIF22, KIF2C, KIF3A, KIF9, KLC2, KLC4, KLF1, KLF16, KLF2, KLHL2, KLHL26, KLHL7, KMT2E,
KMT5A, KMT5B, KPNB1, LACTB, LAG3, LATS2, LDHB, LENEP, LETM2, LGALS3, LHX2, LIN28A, LIPT2, LMAN1L, LOC101928991, LOC152586, LONP2, LPCAT4, LRBA, LRP1, LRP4, LRRC25, LRRC59, LRRC61, LRRIQ1,
LRTM2, LSM1, LSM10, LSR, LSS, LTBP2, LTO1, LUC7L, LY75, LYST, LZTFL1, MAD1L1, MAFF, MAN2B2, MANBA, MAP1B, MAP2K5, MAP4K4, MAPK8IP1, MAPRE2, MARK3, MARS2, MAST3, MAU2, MBLAC2,
MC3R, MCM5, MCRIP2, MDC1, MDK, MECR, MED1, MED11, MED26, METAP1D, MFNG, MFSD11, MGA, MICU1, MICU2, MIDEAS, MIEN1, MIPEP, MIR1199, MIR1306, MIR132, MIR181C, MIR23A, MIR338, MIR582,
MIR598, MIR762, MIR9-1, MKLN1, MKRN1, MKS1, MLLT11, MMAA, MMP24, MNAT1, MND1, MNT, MOB3C, MOGAT1, MORN1, MPIG6B, MPZ, MRI1, MRM2, MRM3, MRNIP, MRPL12, MRPL45, MRPL52, MRPL55,
MRPS2, MRPS5, MSMO1, MSS51, MSTO1, MTCL3, MTF1, MTG1, MTNAP1, MVB12A, MYADML2, MYCN, MYNN, MYO18B, MYO9A, MYO9B, NAA40, NADK, NAGK, NAGPA, NANS, NARS2, NAV1, NCAM1, NCAPD2,
NDST1, NDUFA11, NDUFAF3, NDUFS5, NDUFV1, NDUFV2, NDUFV3, NEK1, NEK2, NEK4, NELFE, NEUROD1, NEUROD4, NFE2L1, NFU1, NIBAN3, NIF3L1, NKX3-2, NLRC5, NME1, NOA1, NOB1, NOL11, NOP14, NOP2,
NOS3, NOTCH2, NOTCH3, NOVA2, NPAT, NPDC1, NPEPL1, NPM3, NPPB, NPTX1, NR1D1, NR1H3, NR2F6, NR4A1, NR4A3, NRP2, NRXN2, NTSR2, NUDT13, NUDT2, NUMA1, NUP188, NUP93, NXNL1, NYNRIN,
ODF2, OGFOD2, OGG1, OLFML2A, ORC1, ORC6, OSBP, OSBPL7, OSTM1, OTUB1, OTUD3, OTUD4, OTULIN, PACSIN1, PAFAH1B3, PAK1IP1, PALLD, PARD6A, PARP3, PARP4, PATL1, PAXX, PCDHB1, PCLO, PCNX3,
PCYT1A, PDCD11, PDGFB, PDGFC, PDIA3, PDP1, PDS5B, PELI3, PEX16, PEX19, PFN2, PGAM1, PGAM2, PGGHG, PGLS, PGM2L1, PGPEP1, PHAF1, PHB2, PHF13, PHF20, PHKB, PHKG1, PHYHIPL, PI4K2A,
PIBF1, PIGG, PIGK, PIGY, PIK3AP1, PIK3IP1, PIK3R2, PIM1, PKD1L2, PKM, PKN1, PKP4, PLA2G2C, PLET1, PLXNB2, PMAIP1, PMM2, PMS2, POC1A, POC5, POFUT2, POLE3, POLR2B, POLR2F, PPA1,
PPCS, PPM1D, PPP1R13L, PPP1R15B, PPP1R16A, PPP1R21, PPP1R7, PPP2R2B, PPP2R3C, PPP4R3B, PPTC7, PPY, PRDX1, PRDX2, PRKAB2, PRKACA, PRKDC, PROCR, PRR14L, PRR3, PRRC2B, PSMB10, PSMB2, PSMC6, PTCH1,
PTDSS2, PTGES2, PTGIS, PTP4A2, PTPN11, PTPRN2, PTRH1, PURA, PWP2, QRICH1, QTRT1, RAB34, RAB39A, RAB3A, RAB3GAP1, RAB40B, RAB5A, RAB6A, RAB8A, RABAC1, RABEP2, RABL2A, RAD51, RALBP1, RALGAPB,
RAMP2, RANBP10, RBFOX3, RBL2, RBM17, RBM25, RCOR3, REEP6, RELL2, REST, REX1BD, RFC3, RFX1, RHBDL3, RHCG, RHOA, RHPN2, RIMS2, RIN1, RIOX2, RMRP, RNF111, RNF112, RNF14, RNF150,
RNF157, RNMT, RPGRIP1, RPH3A, RPL11, RPL17, RPL18, RPL27A, RPLP0, RPP40, RPS16, RPS25, RPS27, RPS6KA1, RPUSD1, RPUSD2, RPUSD4, RRAGD, RRM1, RRM2, RRN3, RRS1, RSPRY1, RTEL1, RTL8C,
RTN2, RTN4RL1, RUNDC3A, RUVBL1, S100A1, S100B, S1PR5, SACS, SAP130, SAP30, SAP30BP, SASS6, SAXO6, SCAF11, SCAI, SCD, SCD5, SCG3, SCN3B, SCRT1, SDF2L1, SDF4, SEC14L1, SEC61A1, SEC62,
SELENOS, SEMA3F, SEMA4B, SEMA5B, SENP2, SEPTIN11, SEPTIN7, SEZ6L2, SGF29, SGTA, SHFL, SIGMAR1, SIPA1L3, SKI, SLAIN2, SLC10A7, SLC16A3, SLC17A9, SLC22A12, SLC22A25, SLC25A16, SLC29A4, SLC31A1, SLC35E1, SLC37A1,
SLC38A1, SLC38A7, SLC43A2, SLC45A3, SLC5A5, SLC61A1, SLC9A5, SLTM, SMAD2, SMAD7, SMARCAL1, SMG6, SMIM5, SMIM7, SMU1, SMYD5, SNAP25, SNAP29, SNCB, SNIP1, SNORD37, SNRPG, SNX30, SOAT2, SOD2,
SOS2, SOX18, SP7, SPATA6, SPICE1, SPINDOC, SPIRE2, SPMIP8, SPOUT1, SPRED2, SPRED3, SPRY2, SPSB3, SPSB4, SPTBN4, SRD5A1, SREBF1, SRM, SRP19, SRRM4, SS18L1, SSBP4, SSH2, SSH3, STARD10,
STAT1, STAT5A, STEAP2, STK16, STMN1, STMN3, STN1, SUGP1, SULT4A1, SWSAP1, SYNJ1, SYPL2, SYT7, TAF12, TAF1B, TAF5, TAF8, TANC1, TAS1R3, TBC1D12, TBC1D13, TBC1D19, TBC1D22A, TCL1A, TCP11,
TERB1, TEX14, TEX261, TEX264, TFAM, TFEB, TFIP11, TGIF1, THAP11, THOC1, TIMM10, TIMM22, TIMM29, TIRAP, TLCD3A, TLN2, TMCC1, TMEM107, TMEM115, TMEM121, TMEM126B, TMEM145, TMEM169, TMEM170A, TMEM192,
TMEM203, TMEM208, TMEM216, TMEM245, TMEM258, TMEM38A, TMEM43, TMEM51, TMEM94, TNFRSF19, TOM1, TP53INP1, TPP1, TRADD, TRAPPC3L, TRIAP1, TRIM14, TRIM23, TRIM27, TRIM33, TRMT1, TRMT112, TRMT61A, TRPM3, TSLIG3A,
TSNAXIP1, TSPAN4, TSPYL1, TSR3, TTC21A, TTC22, TTC29, TTC3, TTC39B, TTF1, TTK, TTLL9, TUBB3, TUBB6, TUSC2, TUT1, TXNDC17, TXNIP, TXNRD2, TYRO3, UBE2N, UBE2Q1, UBE3C, UBL5, UBN2,
UCN, ULK3, UNC13A, UNC13B, UNC50, UNC5A, USB1, USE1, USF1, USHBP1, USO1, USP2, USP20, USP22, USP30, USP38, USP4, USPL1, UTP4, UTRN, VAMP3, VANGL1, VCPIP1, VGF, VKORC1,
VPREB3, VPS18, VPS33A, VPS4B, VPS52, VRK3, VSTM2L, WDFY3, WDR18, WDR48, WIZ, WNT10B, WRAP53, WWP2, XKR7, XPNPEP1, XPO5, YARS1, YDJC, YIF1A, YIPF3, YWHAZ, ZBED5, ZBTB22, ZBTB40,
ZBTB7A, ZBTB7C, ZC3H12A, ZC3H8, ZDHHC22, ZFAND2A, ZFP90, ZMYND10, ZMYND12, ZNF12, ZNF213, ZNF251, ZNF260, ZNF274, ZNF324, ZNF346, ZNF394, ZNF398, ZNF519, ZNF526, ZNF598, ZNF616, ZNF628, ZNF688, ZNF689,
ZNF706, ZNF768, ZNF780A, ZNF839, ZRSR2P1, ZZEF1
